Organism: Homo sapiens
Source: Harmonizome dataset GO Biological Process Annotations 2023
Set type: biological process
Association: gene-biological process associations from curated gene annotations
Measurement: association by literature curation

Genes (13):
CD177, CSF1R, F2R, F2RL1, FERMT2, INAVA, KIRREL1, MTSS1, MYADM, NLGN2, PARD6A, PRTN3, TJP1

Gene set: cell-cell junction maintenance
The maintenance of junctions between cells. (Gene Ontology, GO_0045217)
Link: http://amigo.geneontology.org/amigo/term/GO_0045217
